ATP metabolic process
Candida dubliniensis CD36, Gene Ontology annotations

The chemical reactions and pathways involving ATP, adenosine triphosphate, a universally important coenzyme and enzyme regulator.

Identifier: GO:0046034
Synonyms: ATP metabolism
Parent terms: is a nucleoside triphosphate metabolic process; is a purine ribonucleotide metabolic process; is a purine ribonucleoside triphosphate metabolic process
Child terms with annotated genes: glycolytic process (6); ATP biosynthetic process (2)
Aspect: biological process
Evidence codes: IEA electronic annotation

Genes annotated directly (3):
- ATP1 (F1F0 ATP synthase subunit alpha): acts upstream of or within, IEA
- ATP2 (F1F0 ATP synthase subunit beta): acts upstream of or within, IEA
- VMA2 (H(+)-transporting V1 sector ATPase subunit B): acts upstream of or within, IEA

Further genes annotated to more specific terms (7):
- GLK4 (Glk4p)
- TPI1 (triose-phosphate isomerase)
- CD36_63930 (uncharacterized protein)
- GND1 (phosphogluconate dehydrogenase (decarboxylating))
- CDC19 (pyruvate kinase)
- CD36_18990 (gluconokinase)
- GPM2 (Gpm2p)
